Organism: Mus musculus
Source: Rat Genome Database disease ontology annotations
Evidence codes: IAGP association of genotype and phenotype; ISO sequence orthology

Genes annotated directly (1):
- Ethe1: IAGP from MouseDO; ISO from CTD; ISO from OMIM; 1 more

Disease: ethylmalonic encephalopathy
A mitochondrial metabolism disease that is characterized by neurodevelopmental delay and regression, prominent pyramidal and extrapyramidal signs, recurrent petechiae, orthostatic acrocyanosis, and chronic diarrhea; it has material basis in homozygous or compound heterozygous mutation in the ETHE1 gene, which encodes a mitochondrial matrix protein, on chromosome 19q13.
Identifier: DOID:0060640
Synonyms: EE; encephalopathy, petechiae, and ethylmalonic aciduria; Epema Syndrome; syndrome of encephalopathy, petechiae, and ethylmalonic aciduria
Parent terms: is a mitochondrial metabolism disease
